Organism: Homo sapiens
Source: Harmonizome dataset HMDB Metabolites of Enzymes
Set type: metabolite
Association: protein-metabolite associations by manual literature curation
Measurement: association by literature curation

Genes (9):
ALB, DIO1, DIO2, DIO3, SERPINA7, THRA, THRB, TPO, TTR

Set: Liothyronine
Link: http://www.hmdb.ca/metabolites/HMDB00265
